# regulation of miRNA metabolic process

Organism: Homo sapiens
Source: Gene Ontology annotations
Aspect: biological process
Evidence codes: IEA electronic annotation; ISS sequence or structural similarity

Any process that modulates the frequency, rate or extent of miRNA metabolic process.

Genes annotated directly (2):
- RC3H1 (ring finger and CCCH-type domains 1): involved in, ISS; IEA
- RC3H2 (ring finger and CCCH-type domains 2): involved in, ISS; IEA

Further genes annotated to more specific terms (92):
AGT, APLN, APP, AR, ATOH8, BMP2, BMP4, BMPR1A, DNM3OS, EGFR, EGR1, ESR1, ETS1, FGF2, FOS, FOSL1, FOXA1, FOXO3, GAS5, GATA2, GATA3, GATA4, GNL3, HIF1A, HOTTIP,
HRAS, IL10, IL6, JUN, KCNQ1OT1, KLF4, LILRB4, LIN28B, MALAT1, MRTFA, MRTFB, MYB, MYC, MYCN, MYOCD, NCOR1, NCOR2, NEAT1, NFATC3, NFATC4, NFIB, NFKB1, NGFR, NOTCH2, NOTCH3,
NR3C1, PAX6, PDGFB, PNPT1, POU2F1, POU5F1, PPARA, PPARD, PPARG, PRAL, PRL, PVT1, QKI, RARA, RELA, REST, SMAD1, SMAD3, SMAD4, SMAD6, SMARCA4, SOX9, SPI1, SREBF1, SREBF2,
SRF, STAT3, TEAD1, TENT2, TERT, TGFB1, TGFB2, TNF, TP53, TWIST1, VEGFA, WT1, XIST, YY1, ZC3H12A, ZNF512B, ZSWIM8

Identifier: GO:2000628
Synonyms: regulation of microRNA metabolic process
Parent terms: is a regulation of RNA metabolic process
Regulates: regulates miRNA metabolic process
Child terms with annotated genes: regulation of miRNA transcription (75); regulation of miRNA catabolic process (15); negative regulation of miRNA metabolic process (29); positive regulation of miRNA metabolic process (71)
